# L-glutamine:phenylpyruvate transaminase activity

Organism: Rattus norvegicus
Source: Gene Ontology annotations
Aspect: molecular function
Evidence codes: EXP inferred from experiment; IDA direct assay; IEA electronic annotation; ISO sequence orthology

Catalysis of the reaction: 3-phenylpyruvate + L-glutamine = 2-oxoglutaramate + L-phenylalanine.

Genes annotated directly (1):
- Kyat1 (kynurenine aminotransferase 1): enables, IDA PMID:1723851; EXP PMID:7796908; EXP PMID:8502223; IEA; 1 more

Identifier: GO:0047316
Synonyms: glutamine-phenylpyruvate aminotransferase activity; glutamine-phenylpyruvate transaminase activity
Parent terms: is a amino acid transaminase activity
